Organism: Homo sapiens
Source: Enrichr library lncHUB lncRNA Co-Expression
Set type: genes whose expression correlates most with the named gene across public RNA-seq samples
Resource: https://amp.pharm.mssm.edu/lnchub/

Genes (100):
- ZNF827 (zinc finger protein 827)
- CADM2 (cell adhesion molecule 2)
- AKAP11 (A-kinase anchoring protein 11)
- MAST1 (microtubule associated serine/threonine kinase 1)
- NYAP1 (neuronal tyrosine phosphorylated phosphoinositide-3-kinase adaptor 1)
- TEX22 (testis expressed 22)
- PTPN23 (protein tyrosine phosphatase non-receptor type 23)
- ATXN2 (ataxin 2)
- KIF1A (kinesin family member 1A)
- ZNF142 (zinc finger protein 142)
- NPIPA1 (nuclear pore complex interacting protein family member A1)
- SYNGAP1 (synaptic Ras GTPase activating protein 1)
- SLC35E2A (solute carrier family 35 member E2A (pseudogene))
- OPHN1 (oligophrenin 1)
- LSAMP (limbic system associated membrane protein)
- SMARCC2 (SWI/SNF related BAF chromatin remodeling complex subunit C2)
- RTL6 (retrotransposon Gag like 6)
- ATP9A (ATPase phospholipid transporting 9A)
- GNAO1 (G protein subunit alpha o1)
- HERC2 (HECT and RLD domain containing E3 ubiquitin protein ligase 2)
- AGAP1 (ArfGAP with GTPase domain, ankyrin repeat and PH domain 1)
- THRA (thyroid hormone receptor alpha)
- NALCN (sodium leak channel, non-selective)
- NCAM1 (neural cell adhesion molecule 1)
- RERE (arginine-glutamic acid dipeptide repeats)
- CNTN3 (contactin 3)
- PTPRS (protein tyrosine phosphatase receptor type S)
- HECTD4 (HECT domain E3 ubiquitin protein ligase 4)
- TBC1D5 (TBC1 domain family member 5)
- GPR173 (G protein-coupled receptor 173)
- CLIP3 (CAP-Gly domain containing linker protein 3)
- NFIX (nuclear factor I X)
- PLEKHM3 (pleckstrin homology domain containing M3)
- KIF5C (kinesin family member 5C)
- JPH4 (junctophilin 4)
- SRGAP3 (SLIT-ROBO Rho GTPase activating protein 3)
- TTBK2 (tau tubulin kinase 2)
- KIDINS220 (kinase D interacting substrate 220)
- CASTOR2 (cytosolic arginine sensor for mTORC1 subunit 2)
- TAOK3 (TAO kinase 3)
- CSRNP3 (cysteine and serine rich nuclear protein 3)
- PHYHIPL (phytanoyl-CoA 2-hydroxylase interacting protein like)
- MTCL3 (MTCL family member 3)
- ADGRB3 (adhesion G protein-coupled receptor B3)
- HDAC4 (histone deacetylase 4)
- ZMIZ1 (zinc finger MIZ-type containing 1)
- ZNF445 (zinc finger protein 445)
- SNAP91 (synaptosome associated protein 91)
- RFXAP (regulatory factor X associated protein)
- ICA1L (islet cell autoantigen 1 like)
- HCFC1 (host cell factor C1)
- PRRC2A (proline rich coiled-coil 2A)
- ASTN1 (astrotactin 1)
- RAB39B (RAB39B, member RAS oncogene family)
- CRACD (capping protein inhibiting regulator of actin dynamics)
- TP53BP1 (tumor protein p53 binding protein 1)
- NCOR2 (nuclear receptor corepressor 2)
- CLCN6 (Cl-/H+ antiporter 6)
- ZNF510 (zinc finger protein 510)
- DNM3 (dynamin 3)
- FBXO41 (F-box protein 41)
- LRIG1 (leucine rich repeats and immunoglobulin like domains 1)
- TNPO2 (transportin 2)
- PTPRN2 (protein tyrosine phosphatase receptor type N2)
- SCAMP5 (secretory carrier membrane protein 5)
- PNMA1 (PNMA family member 1)
- IGSF9B (immunoglobulin superfamily member 9B)
- PRKCA (protein kinase C alpha)
- VPS26B (VPS26 retromer complex component B)
- MBD5 (methyl-CpG binding domain protein 5)
- ADAM22 (ADAM metallopeptidase domain 22)
- UNC80 (unc-80 subunit of NALCN channel complex)
- DIP2A (DIP2 acetate--CoA ligase A)
- SYNJ1 (synaptojanin 1)
- MADD (MAP kinase activating death domain)
- BRSK2 (BR serine/threonine kinase 2)
- CADPS (calcium dependent secretion activator)
- KBTBD6 (kelch repeat and BTB domain containing 6)
- FAM13C (family with sequence similarity 13 member C)
- GPALPP1 (GPALPP motifs containing 1)
- KIF1B (kinesin family member 1B)
- MAP2 (microtubule associated protein 2)
- GRIK5 (glutamate ionotropic receptor kainate type subunit 5)
- ZNF25 (zinc finger protein 25)
- CLASP2 (cytoplasmic linker associated protein 2)
- MAP1A (microtubule associated protein 1A)
- ZNF708 (zinc finger protein 708)
- PPM1E (protein phosphatase, Mg2+/Mn2+ dependent 1E)
- ZC3H12B (zinc finger CCCH-type containing 12B)
- RUFY3 (RUN and FYVE domain containing 3)
- FOXO3B (forkhead box O3B)
- TSPYL4 (TSPY like 4)
- KIAA1549 (KIAA1549)
- RALGPS1 (Ral GEF with PH domain and SH3 binding motif 1)
- KBTBD7 (kelch repeat and BTB domain containing 7)
- LRRTM2 (leucine rich repeat transmembrane neuronal 2)
- ARHGEF9 (Cdc42 guanine nucleotide exchange factor 9)
- DLGAP1 (DLG associated protein 1)
- PKD1 (polycystin 1, transient receptor potential channel interacting)
- CRTC1 (CREB regulated transcription coactivator 1)

Set: TSC22D1-AS1
